Organism: Caenorhabditis elegans
Source: WormEnrichr library Phenotypes WormBase 2018
Set type: genes associated with a phenotype

Genes (98):
- K06A5.2 (DUF389 domain membrane protein)
- hcp-2 (HoloCentric chromosome binding Protein)
- gsp-2 (Serine/threonine-protein phosphatase PP1-beta)
- knl-3 (Kinetochore NuLl)
- sas-5 (Spindle assembly abnormal protein 5)
- klp-16 (Kinesin motor domain-containing protein)
- pph-6 (Serine/threonine-protein phosphatase 6 catalytic subunit)
- rack-1 (Small ribosomal subunit protein RACK1)
- plk-1 (Serine/threonine-protein kinase plk-1)
- rsa-1 (Serine/threonine-protein phosphatase 2A regulatory subunit rsa-1)
- fln-1 (Calponin-homology (CH) domain-containing protein;FiLamiN (actin binding protein) homolog)
- coh-1 (Rad21/Rec8-like protein C-terminal eukaryotic domain-containing protein;Rad21_Rec8 domain-containing protein)
- dnc-2 (putative dynactin subunit 2)
- smc-3 (Structural maintenance of chromosomes protein 3)
- cdc-48.3 (ATPase family protein 2 homolog)
- F35G12.7 (Divalent-cation tolerance protein CutA)
- his-11 (Histone H2B 1)
- npr-30 (G-protein coupled receptors family 1 profile domain-containing protein)
- scc-2 (Nipped-B-like protein scc-2)
- tag-120 (Transmembrane BAX inhibitor motif-containing protein 4)
- his-15 (Histone H2B 1)
- his-25 (Histone H3)
- gsto-1 (Glutathione transferase omega-1)
- cls-3 (Protein CLASP-3)
- scc-1 (Sister chromatid cohesion protein 1)
- tbg-1 (Tubulin gamma chain)
- his-9 (Histone H3)
- hcp-4 (HoloCentric chromosome binding Protein)
- C29E4.12 (Protein FMC1 homolog)
- ttn-1 (Ig-like domain-containing protein;Titin;Titin homolog)
- gpr-2 (G-protein regulator 2)
- rec-8 (Meiotic recombination protein rec-8)
- air-2 (Aurora/IPL1-related protein kinase 2)
- mel-28 (Protein mel-28)
- his-46 (Histone H4)
- him-10 (Kinetochore protein Nuf2 homolog)
- his-43 (Histone H2A)
- dhc-1 (Dynein heavy chain, cytoplasmic)
- ZK1055.6 (DUF4139 domain-containing protein;Protein F37C4.5;Transposase)
- cdl-1 (Histone RNA hairpin-binding protein)
- his-13 (Histone H3)
- bub-3 (Mitotic checkpoint protein bub-3)
- ZK858.5 (TM2 domain-containing protein ZK858.5)
- enpl-1 (Endoplasmin homolog)
- cls-1 (Protein CLASP-1)
- hcp-1 (HoloCentric chromosome binding Protein)
- coh-3 (Rad21/Rec8-like protein C-terminal eukaryotic domain-containing protein)
- scc-3 (Cohesin subunit scc-3)
- T07G12.8 (pseudo)
- hcp-6 (Condensin-2 complex subunit hcp-6)
- icp-1 (Inner centromere protein ARK-binding domain-containing protein)
- his-42 (Histone H3)
- F58A4.6 (DUF4807 domain-containing protein)
- klp-15 (Kinesin motor domain-containing protein)
- erh-2 (Enhancer of rudimentary homolog 2)
- emr-1 (Emerin homolog 1)
- hcp-3 (Histone H3-like centromeric protein hcp-3)
- vps-39 (CNH domain-containing protein;Vacuolar protein sorting-associated protein 39 homolog)
- kle-2 (Condensin-2 complex subunit kle-2)
- his-56 (Histone H4)
- ify-1 (Securin-like protein)
- csc-1 (Chromosome segregation and cytokinesis defective protein 1)
- math-8 (MATH domain-containing protein)
- baf-1 (Barrier-to-autointegration factor 1)
- calu-1 (EF-hand domain-containing protein;Reticulocalbin-3)
- npp-19 (Nucleoporin NUP35)
- sep-1 (Separin homolog sep-1)
- lin-5 (Spindle apparatus protein lin-5)
- his-64 (Histone H4)
- klp-19 (Kinesin-like protein klp-19)
- gck-1 (Germinal center kinase 1;non-specific serine/threonine protein kinase)
- cdt-1 (CDT1 Geminin-binding domain-containing protein)
- arx-1 (Actin-related protein 3)
- klp-3 (Kinesin-like protein;Kinesin-like protein klp-3)
- klp-17 (Kinesin motor domain-containing protein)
- dpy-26 (Condensin complex subunit dpy-26)
- his-12 (Histone H2A)
- cls-2 (Protein CLASP-2;TOG domain-containing protein)
- gpr-1 (G-protein regulator 1)
- tag-342 (transcription initiation factor TFIID subunit 13 family protein)
- cdc-25.1 (M-phase inducer phosphatase cdc-25.1)
- npp-8 (Nucleoporin Nup133/Nup155-like C-terminal domain-containing protein;Nucleoporin Nup133/Nup155-like N-terminal domain-containing protein;Nucleoporin_N domain-containing protein)
- his-16 (Histone H2A)
- air-1 (Aurora kinase)
- his-44 (Histone H2B 1)
- lem-2 (LEM protein 2)
- zim-1 (C2H2-type domain-containing protein)
- smc-4 (Structural maintenance of chromosomes protein 4)
- dpy-28 (Condensin complex subunit 1)
- lpin-1 (LNS2/PITP domain-containing protein)
- mel-26 (Protein maternal effect lethal 26;Protein roadkill)
- him-1 (Structural maintenance of chromosomes protein 1)
- dnc-1 (Dynactin subunit 1;Dynein associated protein domain-containing protein)
- fbxa-6 (F-box domain-containing protein)
- vrk-1 (Serine/threonine-protein kinase VRK1)
- mau-2 (Maternal uncoordinated protein 2)
- cks-1 (Cyclin-dependent kinases regulatory subunit)
- ran-3 (Regulator of chromosome condensation)

Gene set: chromosome segregation variant WBPhenotype:0000773
